LINC00974
Homo sapiens, Enrichr library lncHUB lncRNA Co-Expression

Set type: genes whose expression correlates most with the named gene across public RNA-seq samples
Resource: https://amp.pharm.mssm.edu/lnchub/

Genes (100):
OVOL1 MEP1A CDC123 GUCA2A PPP1R15A NOBOX TSKS LGALS4 ARHGEF19 CLTB CA7 AQP8 AFG3L2 SLC26A2 TRPM6 ISX DPEP2NB TTLL12 ZNF57 WNT4 CA1 TMEM236 GLTP OR2S2 LYPD8
TUBAL3 MS4A12 SDCBP2 CEACAM1 MYL12B CRYBG2 B3GNT8 CEP76 CSF3 HAS3 CHP2 NRARP SERPINB1 DRC9 C12orf56 MYL12A TRIM7 SACK1G BTNL3 SERPINI1 HBEGF CEACAM7 ZC3H12A PTX4 TMPRSS11A
ZG16 KRT20 PI3 GPA33 ATP13A5 KCNJ18 LAYN CCDC190 PNLDC1 NXPE4 C1QTNF12 KLF4 CLCA4 TSBP1 MXD1 IMPA2 RAPGEFL1 UGT2B17 SOHLH2 CASP5 BCL10 CHMP1B HCAR3 HMSD GUCA2B
TMIGD1 TGIF1 NXPE1 PPP4R1 PDCD10 TPBG SULT1B1 SEH1L ETHE1 ABI1 PTPN2 AHRR BEST4 ANKK1 GJB5 OTOP2 RNF227 IL1A SLC26A3 GGT6 MATN1 CCL26 BEST2 FIBCD1 ZNF575
